# phosphotransferase activity, for other substituted phosphate groups

Organism: Mus musculus
Source: Gene Ontology annotations
Aspect: molecular function
Evidence codes: IBA biological aspect of ancestor; IDA direct assay; IEA electronic annotation; ISO sequence orthology; ISS sequence or structural similarity

Catalysis of the transfer of a substituted phosphate group, other than diphosphate or nucleotidyl residues, from one compound (donor) to a another (acceptor).

Genes annotated directly (4):
- Cept1 (choline/ethanolaminephosphotransferase 1): enables, IDA PMID:20018880; IEA
- Chpt1 (choline phosphotransferase 1): enables, IDA PMID:20018880; IEA
- Fkrp (fukutin related protein): enables, IDA PMID:26923585; ISS; IBA; ISO
- Fktn (fukutin): enables, IDA PMID:26923585; IEA; ISO

Genes annotated directly: enables, IEA (7):
Cdipt Crls1 Dpagt1 Samd8 Selenoi Sgms1 Sgms2

Further genes annotated to more specific terms (10):
Pgs1 Pign Pigf Aasdhppt Gnptg Ptdss1 Ptdss2 Pigg Pigo Gnptab

Identifier: GO:0016780
Parent terms: is a transferase activity, transferring phosphorus-containing groups
Child terms with annotated genes: ceramide phosphoethanolamine synthase activity (3); UDP-N-acetylglucosamine-dolichyl-phosphate N-acetylglucosaminephosphotransferase activity (1); UDP-N-acetylglucosamine-lysosomal-enzyme N-acetylglucosaminephosphotransferase activity (3); holo-[acyl-carrier-protein] synthase activity (1); CDP-alcohol phosphatidyltransferase activity (6); phosphatidyltransferase activity (1); sphingomyelin synthase activity (3); 1-alkenyl-2-acylglycerol choline phosphotransferase activity (1); ceramide cholinephosphotransferase activity (3); mannose-ethanolamine phosphotransferase activity (4); L-serine-phosphatidylethanolamine phosphatidyltransferase activity (2); L-serine-phosphatidylcholine phosphatidyltransferase activity (1)
